Temporal_lobe (part 1 of 3)
Homo sapiens, Enrichr library Jensen TISSUES

Set type: genes or proteins expressed in a tissue or cell type
Resource: http://tissues.jensenlab.org/

Genes (8424):
A2M, A4GALT, AACS, AADAT, AAGAB, AAK1, AAMP, AARS1, AARS2, AASDH, AASDHPPT, AASS, AATF, ABAT, ABCA1, ABCA13, ABCA2, ABCA3, ABCA8, ABCB8, ABCC10, ABCC5, ABCC8, ABCD3, ABCE1,
ABCF1, ABCF2, ABCF3, ABCG2, ABCG4, ABHD10, ABHD12, ABHD12B, ABHD13, ABHD14A-ACY1, ABHD14B, ABHD17A, ABHD17B, ABHD17C, ABHD2, ABHD3, ABHD4, ABHD5, ABHD6, ABHD8, ABI1, ABI2, ABL1, ABLIM1, ABLIM2,
ABLIM3, ABR, ABRAXAS2, ABT1, ABTB1, ABTB3, AC026703, ACAA1, ACAA2, ACACA, ACACB, ACAD8, ACAD9, ACADM, ACADSB, ACADVL, ACAP1, ACAP2, ACAP3, ACAT1, ACAT2, ACBD3, ACBD4, ACBD5, ACD,
ACER3, ACHE, ACIN1, ACKR1, ACKR5, ACLY, ACO1, ACO2, ACOT11, ACOT13, ACOT4, ACOT7, ACOT8, ACOX1, ACOX3, ACP1, ACP2, ACP6, ACR, ACSBG1, ACSL3, ACSL4, ACSL6, ACSS1, ACSS2,
ACTA2, ACTB, ACTN1, ACTN2, ACTN4, ACTR10, ACTR1A, ACTR1B, ACTR2, ACTR3, ACTR3B, ACTR3C, ACTR8, ACVR1, ACVR1B, ACVR1C, ACVR2A, ACVR2B, ACY1, ACY3, ADA, ADAM10, ADAM11, ADAM15, ADAM17,
ADAM22, ADAM23, ADAM33, ADAM8, ADAM9, ADAMTS1, ADAMTS10, ADAMTS13, ADAMTS4, ADAMTS8, ADAR, ADARB1, ADAT1, ADCK1, ADCK5, ADCY1, ADCY2, ADCY3, ADCY5, ADCY6, ADCY9, ADCYAP1, ADCYAP1R1, ADD1, ADD2,
ADD3, ADGRA2, ADGRA3, ADGRB1, ADGRB2, ADGRB3, ADGRD2, ADGRE3, ADGRE5, ADGRF1, ADGRF3, ADGRF5, ADGRL1, ADGRL2, ADGRL3, ADGRV1, ADH6, ADHFE1, ADI1, ADIPOR1, ADIPOR2, ADIRF, ADISSP, ADM, ADNP,
ADNP2, ADO, ADORA1, ADRA1A, ADRA2A, ADRA2B, ADRB1, ADRB2, ADRM1, ADSL, ADSS2, AEBP2, AFAP1, AFAP1L2, AFDN, AFF1, AFF2, AFF3, AFF4, AFG3L2, AFTPH, AGA, AGAP1, AGAP10P, AGAP2,
AGAP3, AGAP4, AGBL5, AGFG1, AGFG2, AGK, AGL, AGO1, AGO2, AGO3, AGO4, AGPAT1, AGPAT3, AGPAT5, AGPS, AGT, AGTPBP1, AGTRAP, AHCTF1, AHCY, AHI1, AHNAK, AHR, AHSA1, AIDA,
AIF1, AIF1L, AIFM1, AIFM3, AIG1, AIMP1, AIP, AJAP1, AJUBA, AK1, AK2, AK3, AK4, AK5, AK9, AKAP1, AKAP10, AKAP11, AKAP12, AKAP13, AKAP3, AKAP5, AKAP6, AKAP8, AKAP9,
AKIRIN1, AKIRIN2, AKNA, AKR1A1, AKR1B1, AKR1C1, AKR1C2, AKT1, AKT2, AKT3, AKTIP, ALAD, ALAS1, ALCAM, ALDH18A1, ALDH1A1, ALDH1B1, ALDH1L1, ALDH2, ALDH3A2, ALDH3B2, ALDH4A1, ALDH5A1, ALDH6A1, ALDH7A1,
ALDH9A1, ALDOA, ALDOC, ALG1, ALG13, ALG2, ALG3, ALG8, ALG9, ALKBH3, ALKBH4, ALKBH5, ALKBH6, ALOX5AP, ALPI, ALPL, ALS2, ALX4, ALYREF, AMACR, AMBRA1, AMD1, AMER2, AMER3, AMFR,
AMIGO1, AMN, AMN1, AMOT, AMOTL1, AMOTL2, AMPD2, AMPD3, AMPH, AMY2B, AMZ1, AMZ2, ANAPC1, ANAPC11, ANAPC13, ANAPC16, ANAPC2, ANAPC5, ANGEL2, ANGPTL2, ANGPTL4, ANK1, ANK2, ANK3, ANKH,
ANKIB1, ANKK1, ANKLE2, ANKMY2, ANKRD10, ANKRD12, ANKRD13A, ANKRD13B, ANKRD13C, ANKRD17, ANKRD24, ANKRD27, ANKRD29, ANKRD30B, ANKRD36, ANKRD36C, ANKRD37, ANKRD39, ANKRD40, ANKRD42, ANKRD46, ANKRD52, ANKRD53, ANKRD54, ANKRD6,
ANKRD9, ANKS1A, ANKS1B, ANKS6, ANKZF1, ANLN, ANO10, ANO3, ANO4, ANO8, ANOS1, ANP32A, ANP32B, ANP32E, ANTKMT, ANTXR1, ANXA1, ANXA11, ANXA2, ANXA4, ANXA5, ANXA6, ANXA7, AP1AR, AP1B1,
AP1G1, AP1M1, AP1S1, AP1S2, AP2A1, AP2A2, AP2B1, AP2M1, AP2S1, AP3B1, AP3B2, AP3D1, AP3M1, AP3M2, AP3S1, AP3S2, AP4B1, AP4M1, AP5M1, AP5S1, APBA1, APBA2, APBB1, APBB1IP, APBB2,
APC, APC2, APCDD1, APEH, APEX1, APEX2, APH1A, APH1B, API5, APIP, APLF, APLN, APLNR, APLP1, APLP2, APMAP, APOC1, APOC2, APOE, APOL2, APOO, APP, APPBP2, APPL1, APPL2,
APRT, AQP11, AQP12A, AQP12B, AQP4, AQR, AR, ARAF, ARAP2, ARCN1, AREL1, ARF1, ARF3, ARF4, ARF5, ARF6, ARFGAP1, ARFGAP2, ARFGEF1, ARFGEF2, ARFGEF3, ARFIP1, ARFIP2, ARFRP1, ARG2,
ARGLU1, ARHGAP1, ARHGAP12, ARHGAP20, ARHGAP21, ARHGAP23, ARHGAP28, ARHGAP29, ARHGAP30, ARHGAP31, ARHGAP32, ARHGAP33, ARHGAP35, ARHGAP4, ARHGAP42, ARHGAP44, ARHGAP45, ARHGAP5, ARHGDIA, ARHGDIB, ARHGDIG, ARHGEF1, ARHGEF10, ARHGEF11, ARHGEF12,
ARHGEF16, ARHGEF17, ARHGEF18, ARHGEF2, ARHGEF3, ARHGEF4, ARHGEF6, ARHGEF7, ARHGEF9, ARID1A, ARID4A, ARID5A, ARID5B, ARIH1, ARIH2, ARK2N, ARL1, ARL10, ARL13B, ARL14EP, ARL17B, ARL2BP, ARL3, ARL4A, ARL4C,
ARL4D, ARL5B, ARL6IP1, ARL6IP4, ARL6IP5, ARL8A, ARL8B, ARLN, ARMC1, ARMC10, ARMC2, ARMC5, ARMC6, ARMC7, ARMC8, ARMC9, ARMCX1, ARMCX2, ARMCX3, ARMCX5, ARMCX6, ARNT, ARNT2, ARPC1A, ARPC2,
ARPC3, ARPC5, ARPC5L, ARPP21, ARRB1, ARRB2, ARRDC1, ARRDC1-AS1, ARRDC2, ARRDC3, ARRDC4, ARSA, ART3, ART5, ARTN, ARV1, ARVCF, ARX, ASAH1, ASAP1, ASAP2, ASB1, ASB13, ASB3, ASB6,
ASB8, ASCC2, ASCL1, ASF1A, ASH1L, ASH2L, ASIC1, ASIC3, ASIC4, ASL, ASMTL, ASNS, ASNSD1, ASPA, ASPH, ASPHD1, ASPHD2, ASRGL1, ASS1, ASTE1, ASTN1, ASXL1, ASXL2, ASXL3, ATAD1,
ATAD3B, ATAT1, ATCAY, ATE1, ATF1, ATF2, ATF4, ATF5, ATF6, ATF7, ATF7IP, ATF7IP2, ATG101, ATG12, ATG14, ATG16L1, ATG16L2, ATG2A, ATG2B, ATG3, ATG4B, ATG4D, ATG7, ATG9A, ATIC,
ATL1, ATL2, ATL3, ATM, ATN1, ATOH7, ATOSA, ATOSB, ATOX1, ATP10B, ATP11A, ATP11B, ATP13A4, ATP1A1, ATP1A2, ATP1A3, ATP1B1, ATP1B2, ATP1B3, ATP2A2, ATP2B1, ATP2B2, ATP2B3, ATP2B4, ATP2C1,
ATP4A, ATP5F1A, ATP5F1B, ATP5F1C, ATP5F1D, ATP5F1E, ATP5IF1, ATP5MC1, ATP5MC2, ATP5MC3, ATP5MG, ATP5MJ, ATP5MK, ATP5PB, ATP5PD, ATP5PF, ATP5PO, ATP6AP1, ATP6AP2, ATP6V0A1, ATP6V0B, ATP6V0C, ATP6V0D1, ATP6V0E1, ATP6V0E2,
ATP6V1A, ATP6V1B2, ATP6V1C1, ATP6V1C2, ATP6V1D, ATP6V1E1, ATP6V1F, ATP6V1G1, ATP6V1G2, ATP6V1H, ATP8A1, ATP8A2, ATP8B2, ATP9A, ATP9B, ATPAF1, ATPAF2, ATRAID, ATRN, ATRNL1, ATRX, ATXN1, ATXN2L, ATXN3, ATXN7,
ATXN7L3, AUH, AUP1, AURKAIP1, AVL9, AVPI1, AVPR2, AXIN2, AXL, AZI2, AZIN1, AZIN2, B2M, B3GALNT1, B3GALT1, B3GALT2, B3GALT6, B3GAT1, B3GAT2, B3GAT3, B3GNT4, B3GNT6, B3GNT7, B4GALNT1, B4GALNT2,
B4GALT2, B4GALT3, B4GALT5, B4GALT6, B9D1, BAALC, BABAM1, BABAM2, BACE1, BACH1, BAD, BAG1, BAG3, BAG4, BAG5, BAHD1, BAIAP2, BAIAP2L1, BAIAP3, BANF1, BANP, BAP1, BARHL1, BASP1, BAX,
BAZ1B, BAZ2A, BAZ2B, BBC3, BBLN, BBOF1, BBS1, BBS10, BBS2, BBS4, BBS5, BBS7, BBX, BCAM, BCAN, BCAR1, BCAS1, BCAS2, BCAS3, BCAT1, BCAT2, BCCIP, BCDIN3D, BCKDHA, BCKDHB,
BCKDK, BCL11A, BCL2, BCL2L1, BCL2L13, BCL2L2, BCL6, BCL7A, BCL7B, BCL7C, BCL9L, BCLAF1, BCOR, BCORL1, BCR, BCS1L, BDH1, BDH2, BDP1, BECN1, BEGAIN, BEND5, BEND6, BEST1, BET1L,
BEX1, BEX2, BEX3, BEX4, BFAR, BGLAP, BGN, BHLHE40, BHLHE41, BICD2, BICRA, BICRAL, BID, BIN1, BIRC2, BIRC5, BIRC6, BIVM, BKGD, BLCAP, BLMH, BLOC1S1, BLOC1S2, BLOC1S6, BLTP1,
BLTP2, BLTP3A, BLTP3B, BLVRA, BLVRB, BLZF1, BMAL1, BMERB1, BMI1, BMP2K, BMP7, BMPR1A, BMPR2, BMS1, BNIP2, BNIP3L, BOC, BOD1L1, BOK, BORCS6, BPGM, BPNT1, BPNT2, BPTF, BRAF,
BRAT1, BRD1, BRD10, BRD2, BRD3, BRD4, BRD7, BRD8, BRD9, BRF1, BRI3, BRI3BP, BRICD5, BRINP1, BRINP2, BRMS1, BROX, BRPF1, BRPF3, BRSK1, BRSK2, BRWD1, BSCL2, BSDC1, BSG,
BSN, BTAF1, BTBD1, BTBD10, BTBD2, BTBD3, BTBD6, BTBD7, BTBD8, BTBD9, BTD, BTF3, BTF3L4, BTG1, BTG2, BTG3, BTN2A1, BTNL9, BUB3, BUD23, BZW1, C10orf88, C10orf90, C11orf24, C11orf58,
C11orf68, C11orf71, C12orf43, C12orf57, C12orf76, C14orf119, C14orf132, C14orf39, C16orf89, C17orf58, C18ORF21, C18orf32, C19orf12, C19orf44, C19orf47, C1D, C1GALT1, C1orf115, C1orf167, C1orf198, C1orf216, C1orf52, C1orf56, C1QA, C1QB,
C1QBP, C1QC, C1QL2, C1QTNF4, C21orf91, C22orf39, C22orf46P, C2CD2, C2CD2L, C2CD3, C2CD5, C2orf15, C2orf42, C2orf69, C3, C3orf18, C3orf38, C3orf80, C4B, C4BPA, C5AR2, C5orf15, C5orf22, C5orf24, C5orf34,
C6orf136, C6orf62, C6orf89, C7orf25, C8G, C8orf58, C9orf40, C9orf78, CA10, CA11, CA14, CA2, CA4, CA5B, CAAP1, CABLES1, CABLES2, CABP1, CABP2, CABYR, CACFD1, CACHD1, CACNA1A, CACNA1C, CACNA1D,
CACNA1E, CACNA1G, CACNA1H, CACNA1I, CACNA2D1, CACNB1, CACNB2, CACNB3, CACNB4, CACNG2, CACNG3, CACNG7, CACNG8, CACTIN, CACUL1, CACYBP, CAD, CADM1, CADM2, CADM3, CADM4, CADPS, CADPS2, CALB1, CALB2,
CALCOCO1, CALCOCO2, CALHM2, CALM2, CALR, CALU, CAMK1, CAMK1D, CAMK1G, CAMK2A, CAMK2D, CAMK2G, CAMK2N1, CAMK2N2, CAMK4, CAMKK1, CAMKK2, CAMKV, CAMLG, CAMSAP2, CAMSAP3, CAMTA1, CAMTA2, CAND1, CAND2,
CANX, CAP1, CAP2, CAPG, CAPN1, CAPN10, CAPN2, CAPN5, CAPNS1, CAPRIN1, CAPRIN2, CAPS, CAPZA1, CAPZA2, CAPZB, CARD19, CARF, CARM1, CARMIL1, CARNMT1, CARNS1, CARS1, CARS2, CARTPT, CASD1,
CASK, CASKIN2, CASP2, CASP9, CASQ1, CAST, CASTOR1, CASTOR3P, CAT, CAVIN1, CBARP, CBFA2T2, CBFA2T3, CBFB, CBL, CBLL1, CBLN1, CBLN2, CBLN4, CBR1, CBS, CBX1, CBX3, CBX4, CBX5,
CBX6, CBX7, CBY1, CC2D1A, CCAR1, CCAR2, CCDC106, CCDC107, CCDC112, CCDC12, CCDC120, CCDC124, CCDC125, CCDC134, CCDC136, CCDC149, CCDC174, CCDC183, CCDC184, CCDC186, CCDC24, CCDC25, CCDC28A, CCDC3, CCDC30,
CCDC32, CCDC34, CCDC43, CCDC47, CCDC50, CCDC59, CCDC7, CCDC71, CCDC74A, CCDC77, CCDC82, CCDC85A, CCDC86, CCDC88A, CCDC88B, CCDC9, CCDC90B, CCDC91, CCDC92, CCDC93, CCDC97, CCKBR, CCM2, CCN1, CCN2,
CCN3, CCN4, CCNB1IP1, CCND1, CCND2, CCND3, CCNDBP1, CCNE1, CCNG1, CCNG2, CCNH, CCNI, CCNK, CCNL1, CCNL2, CCNT1, CCNY, CCNYL1, CCPG1, CCSAP, CCSER1, CCSER2, CCT2, CCT3, CCT4,
CCT5, CCT6A, CCT7, CCT8, CCZ1, CD14, CD151, CD163L1, CD164, CD22, CD248, CD276, CD2BP2, CD320, CD34, CD37, CD4, CD47, CD52, CD53, CD58, CD59, CD63, CD68, CD74,
CD79B, CD81, CD82, CD83, CD84, CD9, CD96, CD99, CD99L2, CDC123, CDC14B, CDC16, CDC23, CDC25A, CDC25B, CDC26, CDC27, CDC34, CDC37, CDC40, CDC42, CDC42BPA, CDC42BPB, CDC42EP1, CDC42EP2,
CDC42EP3, CDC42EP4, CDC42SE1, CDC42SE2, CDC50A, CDC5L, CDC73, CDCA3, CDH10, CDH11, CDH12, CDH13, CDH18, CDH2, CDH20, CDH22, CDH5, CDH8, CDH9, CDHR5, CDIP1, CDK10, CDK11A, CDK13, CDK14,
CDK16, CDK17, CDK18, CDK20, CDK2AP2, CDK4, CDK5, CDK5R1, CDK5R2, CDK5RAP1, CDK5RAP2, CDK5RAP3, CDK8, CDK9, CDKL1, CDKL2, CDKL5, CDKN1A, CDKN1B, CDKN1C, CDKN2D, CDO1, CDR2, CDR2L, CDRT4,
CDS2, CDV3, CDYL, CEACAM1, CEACAM19, CEACAM4, CEBPB, CEBPD, CEBPG, CECR2, CELF1, CELF2, CELF3, CELF4, CELF5, CELF6, CELSR2, CELSR3, CENATAC, CENPA, CENPB, CENPC, CENPN, CENPT, CENPV,
CEP120, CEP126, CEP15, CEP170, CEP170B, CEP192, CEP20, CEP350, CEP41, CEP57, CEP57L1, CEP68, CEP85, CEP97, CEPT1, CERCAM, CERK, CERS1, CERS2, CERS4, CERS5, CERT1, CES2, CES4A, CETN2,
CFAP20, CFAP251, CFAP263, CFAP298, CFAP36, CFAP410, CFAP53, CFAP68, CFAP97, CFC1, CFDP1, CFL1, CFL2, CFLAR, CGGBP1, CGNL1, CGREF1, CHAD, CHAF1A, CHAF1B, CHAMP1, CHCHD2, CHCHD3, CHCHD4, CHCHD5,
CHCHD6, CHCHD7, CHD2, CHD3, CHD4, CHD5, CHD8, CHD9, CHDH, CHERP, CHGA, CHGB, CHI3L1, CHID1, CHL1, CHLSN, CHML, CHMP2B, CHMP3, CHMP4A, CHMP4B, CHMP5, CHMP6, CHMP7, CHN1,
CHN2, CHORDC1, CHPF, CHPF2, CHPT1, CHRAC1, CHRD, CHRFAM7A, CHRM1, CHRM3, CHRNA2, CHRNA4, CHRNB2, CHRNE, CHRNG, CHST1, CHST10, CHST12, CHST14, CHST15, CHST2, CHST5, CHST7, CHTF8, CHTOP,
CHURC1-FNTB, CIAO3, CIAPIN1, CIART, CIB1, CIBAR1, CIC, CIDEB, CILK1, CIMAP1D, CIMIP4, CINP, CIPC, CIRBP, CIRSR, CISD2, CIT, CITED2, CIZ1, CKAP2, CKAP4, CKB, CKMT1B, CKS1B, CLASP1,
CLASP2, CLASRP, CLCC1, CLCN3, CLCN4, CLCN5, CLCN6, CLCN7, CLDN10, CLDN11, CLDN12, CLDN14, CLDN5, CLDND1, CLDND2, CLEC16A, CLEC18A, CLEC2B, CLEC4F, CLHC1, CLIC1, CLIC2, CLIC4, CLINT1, CLIP1,
CLIP2, CLIP3, CLIP4, CLK1, CLK2, CLK3, CLK4, CLMN, CLMP, CLN3, CLN6, CLN8, CLNS1A, CLOCK, CLPP, CLPTM1, CLPTM1L, CLPX, CLSTN1, CLSTN2, CLSTN3, CLTA, CLTB, CLTC, CLU,
CMAS, CMBL, CMC2, CMIP, CMKLR1, CMPK1, CMTM1, CMTM3, CMTM4, CMTM5, CMTR1, CMYA5, CNBP, CNIH1, CNIH2, CNIH4, CNKSR2, CNKSR3, CNN3, CNNM1, CNNM2, CNNM3, CNOT1, CNOT11, CNOT12,
CNOT2, CNOT3, CNOT4, CNOT6L, CNOT7, CNOT8, CNOT9, CNPPD1, CNPY2, CNPY3, CNPY4, CNR1, CNRIP1, CNST, CNTFR, CNTN1, CNTN2, CNTN3, CNTN4, CNTNAP1, CNTNAP2, COA3, COA4, COA5, COA7,
COBL, COG1, COG2, COG4, COG5, COG6, COG7, COG8, COIL, COL18A1, COL6A2, COL6A5, COL7A1, COL9A3, COLGALT1, COLGALT2, COMMD1, COMMD2, COMMD4, COMMD7, COMMD9, COMT, COPA, COPB1, COPE,
COPG2, COPRS, COPS2, COPS3, COPS4, COPS5, COPS6, COPS7A, COPS7B, COPS8, COPS9, COPZ1, COPZ2, COQ10A, COQ10B, COQ4, COQ7, COQ8A, COQ9, CORO1B, CORO1C, CORO2B, CORT, COTL1, COX11,
COX15, COX16, COX19, COX4I1, COX5A, COX5B, COX6A1, COX6A2, COX6B1, COX6C, COX7A1, COX7A2, COX7A2L, COX7B, COX7C, COX8A, CPA1, CPD, CPE, CPEB1, CPEB2, CPEB3, CPEB4, CPLANE1, CPLANE2,
CPLX2, CPM, CPNE1, CPNE2, CPNE3, CPNE4, CPNE5, CPNE6, CPNE7, CPNE8, CPNE9, CPO, CPSF2, CPSF3, CPSF4, CPSF6, CPSF7, CPT1A, CPT1B, CPT1C, CPT2, CRABP1, CRABP2, CRAMP1, CRAT,
CRB2, CRBN, CREB1, CREB3, CREBBP, CREBL2, CREBRF, CREG1, CREG2, CRELD1, CRHBP, CRHR1, CRIM1, CRIP2, CRIPT, CRIPTO, CRK, CRKL, CRLF1, CRLF3, CRMP1, CRNKL1, CROT, CRTAC1, CRTAP,
CRTC1, CRTC2, CRTC3, CRY2, CRYAB, CRYBA2, CRYBB2, CRYBG1, CRYBG3, CRYGD, CRYL1, CRYM, CRYZ, CS, CSAD, CSE1L, CSF1R, CSF3, CSGALNACT2, CSK, CSMD1, CSN2, CSNK1A1, CSNK1D, CSNK1E,
CSNK1G2, CSNK1G3, CSNK2A1, CSNK2A2, CSPG5, CSRNP1, CSRNP2, CSRP1, CST3, CSTB, CSTF1, CSTF2T, CSTF3, CSTPP1, CTBP1, CTBP2, CTC1, CTCF, CTDNEP1, CTDP1, CTDSPL, CTDSPL2, CTH, CTHRC1, CTNNA1,
CTNNA2, CTNNB1, CTNNBIP1, CTNND1, CTNND2, CTR9, CTRC, CTSA, CTSB, CTSD, CTSF, CTSH, CTSK, CTSL, CTSZ, CTTN, CTTNBP2, CTTNBP2NL, CUEDC2, CUL1, CUL2, CUL3, CUL4A, CUL4B, CUL5,
CUL9, CUTA, CUTC, CUX1, CUX2, CWC22, CWC25, CWF19L2, CX3CL1, CX3CR1, CXADR, CXCL1, CXCL12, CXCL14, CXCL16, CXCL2, CXCL3, CXCR4, CXXC5, CYB561, CYB5A, CYB5B, CYB5D1, CYB5D2, CYB5R1,
CYB5R2, CYBA, CYBB, CYBRD1, CYC1, CYCS, CYFIP1, CYFIP2, CYGB, CYLD, CYP1B1, CYP20A1, CYP27A1, CYP2D6, CYP2E1, CYP2J2, CYP2U1, CYP46A1, CYP4F11, CYP4Z1, CYP51A1, CYRIA, CYRIB, CYSLTR1, CYSTM1,
CYTH1, CYTH2, CYTH3, CZIB, D2HGDH, DAAM1, DAAM2, DAB1, DAB2IP, DACT1, DACT3, DAD1, DAG1, DAGLA, DAGLB, DALRD3, DAP, DAP3, DAPK3, DARS1, DARS2, DAXX, DAZAP1, DAZL, DBI,
DBN1, DBNDD1, DBNDD2, DBNL, DBP, DBR1, DBT, DCAF1, DCAF10, DCAF11, DCAF12, DCAF15, DCAF16, DCAF4, DCAF5, DCAF6, DCAF8, DCAKD, DCBLD2, DCHS1, DCK, DCLK1, DCLRE1B, DCN, DCP1B,
DCP2, DCTD, DCTN1, DCTN2, DCTN3, DCTN4, DCTN5, DCTN6, DCTPP1, DCUN1D1, DCUN1D2, DCUN1D4, DCUN1D5, DCXR, DDA1, DDAH1, DDAH2, DDB1, DDHD1, DDHD2, DDI2, DDIT4, DDIT4L, DDN, DDOST,
DDR1, DDR2, DDRGK1, DDX1, DDX10, DDX17, DDX19B, DDX21, DDX23, DDX24, DDX25, DDX27, DDX39A, DDX3X, DDX3Y, DDX41, DDX42, DDX46, DDX47, DDX49, DDX5, DDX50, DDX52, DDX54, DDX56,
DDX59, DDX6, DECR2, DEDD, DEDD2, DEF8, DEFB103B, DEFB125, DEGS1, DEK, DENND1B, DENND2A, DENND2B, DENND3, DENND4A, DENND4B, DENND5A, DENND5B, DENND6A, DENR, DEPP1, DEPTOR, DERL1, DERL2, DFFA,
DGCR2, DGCR6, DGCR8, DGKA, DGKB, DGKD, DGKE, DGKG, DGKI, DGKQ, DGKZ, DGLUCY, DGUOK, DHCR24, DHCR7, DHDDS, DHFR, DHFR2, DHH, DHPS, DHRS11, DHRS13, DHRS2, DHRS4, DHRS7,
DHTKD1, DHX15, DHX16, DHX29, DHX30, DHX33, DHX35, DHX36, DHX38, DHX40, DHX57, DHX8, DHX9, DIAPH1, DICER1, DIDO1, DIMT1, DIP2B, DIPK1B, DIPK2A, DIRAS1, DIRAS2, DIRC1, DIS3L, DIS3L2,
DISP2, DKC1, DKK3, DLC1, DLD, DLG1, DLG2, DLG3, DLG4, DLG5, DLGAP1, DLGAP2, DLK2, DLL1, DLL3, DLST, DLX1, DLX6, DMAC1, DMAC2, DMAP1, DMD, DMPK, DMRTA2, DMRTB1,
DMRTC1B, DMTN, DMWD, DMXL2, DNAAF11, DNAAF2, DNAAF5, DNAAF9, DNAH1, DNAH10, DNAJA1, DNAJA2, DNAJA3, DNAJA4, DNAJB1, DNAJB11, DNAJB12, DNAJB2, DNAJB4, DNAJB5, DNAJB6, DNAJB9, DNAJC10, DNAJC11, DNAJC15,
DNAJC16, DNAJC18, DNAJC21, DNAJC27, DNAJC3, DNAJC30, DNAJC5, DNAJC6, DNAJC7, DNAJC8, DNAJC9, DNAL1, DNAL4, DNALI1, DNASE1L1, DNASE1L2, DNASE2, DNM1, DNM1L, DNM3, DNMT1, DNMT3A, DNPEP, DNPH1, DNTTIP1,
DNTTIP2, DOC2B, DOCK1, DOCK3, DOCK7, DOK6, DOLPP1, DONSON, DOP1B, DPAGT1, DPF1, DPF2, DPH1, DPH6, DPH7, DPM1, DPM2, DPM3, DPP10, DPP6, DPP7, DPP8, DPP9, DPY19L1, DPYSL2,
DPYSL3, DPYSL4, DPYSL5, DR1, DRAXIN, DRC11, DRD1, DRD5, DRG1, DRG2, DROSHA, DRP2, DSC2, DSCAML1, DSEL, DSG1, DST, DSTN, DSTYK, DTD2, DTNA, DTNB, DTNBP1, DTWD2, DTX1,
DTX3, DTX4, DTYMK, DUS1L, DUS3L, DUSP1, DUSP11, DUSP12, DUSP14, DUSP15, DUSP16, DUSP22, DUSP26, DUSP3, DUSP5, DUSP6, DUSP7, DUSP9, DVL1, DVL2, DVL3, DXO, DYM, DYNC1H1, DYNC1I1,
DYNC1I2, DYNC1LI2, DYNC2H1, DYNC2I1, DYNC2I2, DYNC2LI1, DYNLL1, DYNLL2, DYNLRB1, DYNLT2B, DYNLT3, DYRK1A, DYRK1B, DYRK2, DYRK4, DYSF, DZIP1, DZIP3, E2F1, E2F4, E4F1, E7EML2, E9PAM4, EAF1, EAPP,
EARS2, EBAG9, EBF4, EBNA1BP2, EBP, ECD, ECE1, ECE2, ECEL1, ECH1, ECHS1, ECI2, ECM1, ECPAS, ECSIT, EDC3, EDC4, EDEM3, EDF1, EDIL3, EDN3, EDNRB, EDRF1, EEA1, EED,
EEF1A1, EEF1A2, EEF1AKMT1, EEF1B2, EEF1D, EEF2, EEF2KMT, EEFSEC, EEIG1, EEIG2, EFCAB14, EFEMP1, EFEMP2, EFNA2, EFNB2, EFNB3, EFR3B, EFS, EFTUD2, EGFL7, EGFL8, EGFR, EGLN1, EGLN3, EGR1,
EGR3, EGR4, EHBP1, EHD1, EHD2, EHD3, EHMT2, EI24, EID2, EID2B, EIF1AD, EIF2A, EIF2AK2, EIF2AK4, EIF2B1, EIF2B2, EIF2B4, EIF2D, EIF2S1, EIF2S2, EIF2S3, EIF3A, EIF3B, EIF3C, EIF3D,
EIF3E, EIF3F, EIF3G, EIF3H, EIF3J, EIF3L, EIF3M, EIF4A1, EIF4A2, EIF4A3, EIF4B, EIF4E, EIF4E2, EIF4E3, EIF4EBP2, EIF4EBP3, EIF4ENIF1, EIF4G1, EIF4G2, EIF4G3, EIF4H, EIF5, EIF5A, EIF5B, EIF6,
ELAC1, ELAC2, ELAPOR1, ELAPOR2, ELAVL1, ELAVL2, ELAVL4, ELF1, ELF2, ELF4, ELFN2, ELK1, ELK4, ELL2, ELMO1, ELMO2, ELMOD1, ELMOD3, ELN, ELOA, ELOB, ELOC, ELOVL1, ELOVL2, ELOVL4,
ELOVL5, ELOVL7, ELP1, ELP3, ELP5, EMC1, EMC10, EMC3, EMC4, EMC6, EMC7, EMC9, EMD, EMILIN1, EMILIN2, EML1, EML2, EML3, EMP3, EMSY, EMX2, ENAH, ENC1, ENDOD1, ENDOG,
ENG, ENHO, ENKD1, ENKUR, ENO1, ENO2, ENOPH1, ENOSF1, ENPP2, ENPP4, ENPP5, ENSA, ENTPD2, ENTPD3, ENTPD4, ENTPD5, ENTPD6, ENTR1, ENTREP3, ENY2, EOLA1, EP300, EP400, EPAS1, EPB41L1,
EPB41L2, EPB41L3, EPB41L4B, EPB41L5, EPC1, EPC2, EPG5, EPHA2, EPHA5, EPHB6, EPHX1, EPHX4, EPN1, EPN2, EPRS1, EPS15, EPS15L1, EPS8, ERAL1, ERBB3, ERBB4, ERBIN, ERC1, ERC2, ERCC1,
ERCC2, ERCC3, ERCC5, ERCC6L2, ERF, ERG28, ERGIC1, ERGIC2, ERH, ERI3, ERICH3, ERLEC1, ERLIN1, ERLIN2, ERMN, ERMP1, ERO1A, ERP44, ESAM, ESCO1, ESD, ESF1, ESS2, ESYT1, ESYT2,
ETF1, ETFA, ETFB, ETFDH, ETNK1, ETNK2, ETNPPL, ETS2, ETV1, ETV5, EVC, EVI2A, EVI2B, EVI5, EVI5L, EVL, EWSR1, EXD2, EXOC5, EXOC8, EXOG, EXOSC10, EXOSC6, EXOSC9, EXT2,
EXTL1, EXTL3, EYA1, EYA3, EZH1, EZR, F3, F8A2, FA2H, FAABTP, FAAH, FAAP20, FABP2, FABP3, FABP5, FABP6, FABP7, FADS1, FADS2, FADS3, FAF2, FAHD1, FAHD2A, FAHD2B, FAIM2,
FAM107B, FAM110B, FAM117B, FAM120A, FAM120B, FAM120C, FAM124A, FAM131A, FAM131B, FAM135A, FAM135B, FAM13A, FAM13B, FAM13C, FAM149A, FAM149B1, FAM153A, FAM156A, FAM161B, FAM162A, FAM167A, FAM168A, FAM169A, FAM171A1, FAM171A2,
FAM171B, FAM174A, FAM174B, FAM174C, FAM177A1, FAM178B, FAM184B, FAM193A, FAM193B, FAM199X, FAM204A, FAM20B, FAM20C, FAM216A, FAM217B, FAM219A, FAM219B, FAM21D, FAM220A, FAM222A, FAM222B, FAM234A, FAM234B, FAM241B, FAM32A,
FAM3C, FAM43B, FAM50B, FAM53C, FAM76A, FAM81A, FAM86B1, FAM89B, FAM8A1, FAM90A1, FAM91A1, FAN1, FANCF, FAR1, FAR2, FARP1, FARSA, FARSB, FASN, FASTKD4, FAT3, FATE1, FAXC, FAXDC2, FBH1,
FBL, FBLIM1, FBLN1, FBLN2, FBLN7, FBP1, FBRS, FBRSL1, FBXL14, FBXL15, FBXL16, FBXL18, FBXL19, FBXL2, FBXL20, FBXL3, FBXL4, FBXL5, FBXO11, FBXO2, FBXO21, FBXO25, FBXO27, FBXO28, FBXO3,
FBXO30, FBXO31, FBXO32, FBXO34, FBXO41, FBXO42, FBXO6, FBXO7, FBXO9, FBXW11, FBXW2, FBXW4, FBXW5, FBXW7, FCER1G, FCF1, FCGRT, FCHO1, FCHO2, FCHSD2, FCMR, FCN1, FCRLB, FDFT1, FDPS,
FDX1, FECH, FEM1A, FEM1B, FEM1C, FEN1, FER, FERMT2, FERMT3, FERRY3, FEV, FEZ1, FEZ2, FEZF2, FGD1, FGD4, FGF1, FGF12, FGF13, FGF14, FGF17, FGF2, FGF8, FGF9, FGFR1OP2,
FGFR2, FGFR3, FGFRL1, FGL2, FH, FHIP1B, FHIP2A, FHIP2B, FHL1, FHOD3, FIBIN, FIBP, FICD, FIGN, FIP1L1, FIS1, FKBP10, FKBP15, FKBP1B, FKBP3, FKBP4, FKBP8, FKBP9, FKRP, FKSG49,
FLAD1, FLCN, FLG, FLII, FLJ22184, FLNA, FLNB, FLNC, FLOT1, FLOT2, FLRT1, FLRT2, FLRT3, FLT1, FLVCR2, FLYWCH1, FMN2, FMNL1, FMNL2, FMNL3, FMR1, FN1, FN3K, FNBP1, FNBP1L,
FNBP4, FNDC4, FNDC5, FNIP1, FNIP2, FNTA, FOCAD, FOLH1, FOS, FOSB, FOSL2, FOXC1, FOXC2, FOXE3, FOXG1, FOXJ1, FOXK2, FOXL1, FOXN2, FOXO4, FOXP1, FOXP3, FOXP4, FOXRED2, FPGS,
FRA10AC1, FRAT2, FRG1, FRMD5, FRMD8, FRMPD2, FRMPD4, FRRS1L, FRS2, FRS3, FRYL, FRZB, FSCN1, FSD1, FSD1L, FTCD, FTH1, FTL, FTSJ1, FTSJ3, FUBP1, FUBP3, FUCA2, FUNDC1, FUNDC2,
FURIN, FUS, FUT1, FUT2, FUT7, FUT8, FUT9, FUZ, FXN, FXR1, FXR2, FXYD1, FXYD5, FXYD7, FYB1, FYN, FYRD1, FYTTD1, FZD1, FZD3, FZD4, FZD5, FZD7, FZD8, FZR1,
G0S2, G2E3, G6PC3, G6PD, GAA, GAB1, GAB2, GABARAPL2, GABARAPL3, GABBR1, GABBR2, GABPA, GABRA1, GABRA2, GABRA4, GABRA5, GABRA6, GABRB1, GABRB2, GABRB3, GABRG1, GABRG2, GAD1, GAD2, GADD45A,
GADD45B, GADD45G, GADD45GIP1, GAK, GAL3ST3, GALC, GALNS, GALNT1, GALNT11, GALNT15, GALNT16, GALNT18, GALNT2, GALNT9, GALT, GAMT, GAN, GANAB, GAP43, GAPDH, GAPVD1, GAREM1, GAREM2, GARIN1B, GARIN2,
GARNL3, GARS1, GART, GAS1, GAS2L1, GAS2L2, GAS7, GASK1B, GATA1, GATA2, GATA3, GATA4, GATA6, GATAD1, GATAD2B, GATD1, GATD3, GATM, GBA1, GBA2, GBF1, GBX1, GBX2, GCAT, GCLC,
GCN1, GCNT4, GCOM1, GDA, GDAP1, GDAP1L1, GDAP2, GDE1, GDF11, GDI1, GDI2, GDNF, GDPD1, GDPD2, GDPD5, GEMIN5, GEMIN6, GEMIN7, GEMIN8, GET1, GET3, GET4, GFAP, GFOD1, GFRA2,
GFRA4, GFUS, GGA1, GGA2, GGA3, GGCX, GGNBP2, GGPS1, GGT5, GGT7, GHITM, GID4, GID8, GIGYF1, GIGYF2, GINM1, GIPC1, GIPC3, GIT1, GIT2, GJA1, GJB1, GJB6, GJC1, GJC2,
GLB1, GLB1L2, GLCCI1, GLCE, GLDN, GLE1, GLG1, GLI3, GLIPR1, GLIPR1L1, GLIPR2, GLIS2, GLMP, GLO1, GLOD4, GLRB, GLRX, GLRX2, GLRX3, GLRX5, GLS, GLS2, GLT1D1, GLT8D1, GLT8D2,
GLTP, GLUD1, GLUD2, GLUL, GLYR1, GM2A, GMEB1, GMPPA, GMPR2, GMPS, GNA11, GNA12, GNA13, GNAI1, GNAI2, GNAI3, GNAL, GNAO1, GNAQ, GNAT2, GNAZ, GNB1, GNB1L, GNB2, GNB4,
GNB5, GNE, GNG10, GNG2, GNG4, GNG7, GNL1, GNL3, GNL3L, GNPAT, GNPTAB, GNPTG, GNRHR2, GNS, GOLGA1, GOLGA2, GOLGA3, GOLGA4, GOLGA5, GOLGA6L9, GOLGA7, GOLGB1, GOLIM4, GOLM1, GOLM2
